abnormal immune serum protein physiology
Mus musculus, Mouse Genome Informatics, Mammalian Phenotype annotations of single-gene genotypes

abnormal concentration or function of circulating immune proteins

Identifier: MP:0002723
Synonyms: immune system: serum protein abnormalities
Parent terms: is a abnormal immune system physiology
Child terms with annotated genes: abnormal immunoglobulin level (510); abnormal cytokine secretion (677); abnormal cytokine level (472); abnormal acute phase protein level (24)
Further genes annotated only to more specific terms: 1147

Genes whose perturbation gives this phenotype (19):
- Apoe (apolipoprotein E): Apoe<tm1Unc>/Apoe<tm1Unc> PMID:10744782
- Ccr2 (C-C motif chemokine receptor 2): Ccr2<tm1Ifc>/Ccr2<tm1Ifc> PMID:10438957
- Clec4d (C-type lectin domain family 4, member d): Clec4d<tm1.1Shoy>/Clec4d<tm1.1Shoy> PMID:23602766
- Clec4e (C-type lectin domain family 4, member e): Clec4e<tm1Tks>/Clec4e<tm1Tks> PMID:23602766
- Icosl (icos ligand): Icosl<tm1Kplm>/Icosl<tm1Kplm> PMID:12714510
- Igh-J (immunoglobulin heavy chain, joining region): Igh-J<tm1(VDJ-VI10)Zbz>/Igh-J<+> PMID:14569006
- Ighm (immunoglobulin heavy constant mu): Ighm<tm1Bhe>/Ighm<tm1Bhe> PMID:21987785
- Il2rg (interleukin 2 receptor, gamma chain): Il2rg<tm1Sug>/Y PMID:8562967; Il2rg<tm1Wjl>/Y PMID:15263024
- Il4ra (interleukin 4 receptor, alpha): Il4ra<tm1Tch>/Il4ra<tm1Tch> PMID:14557412
- Lat (linker for activation of T cells): Lat<tm1.1Mal>/Lat<tm1.1Mal> PMID:12065839
- Lbp (lipopolysaccharide binding protein): Lbp<tm1Buru>/Lbp<tm1Buru> PMID:9396775
- Lta (lymphotoxin A): Lta<tm1Dch>/Lta<tm1Dch> PMID:12446781
- Man2a1 (mannosidase 2, alpha 1): Man2a1<tm1Jxm>/Man2a1<tm1Jxm> PMID:11158608
- Rhbdf2 (rhomboid 5 homolog 2): Rhbdf2<tm1Mak>/Rhbdf2<tm1Mak> PMID:22246778
- Stat6 (signal transducer and activator of transcription 6): Stat6<tm1Gru>/Stat6<tm1Gru> PMID:9500796
- Tbxa2r (thromboxane A2 receptor): Tbxa2r<tm1Sna>/Tbxa2r<tm1Sna> PMID:12778172
- Tcirg1 (T cell, immune regulator 1, ATPase, H+ transporting, lysosomal V0 protein A3): Tcirg1<tm1Utku>/Tcirg1<tm1Utku> PMID:15294947
- Tcra-J (T cell receptor alpha, joining region): Tcra-J<tm1Tgi>/Tcra-J<tm1Tgi> PMID:12669034
- Vav1 (vav guanine nucleotide exchange factor 1): Vav1<tm4Tyb>/Vav1<tm4Tyb> PMID:20009105
